Gene set: Medullary sponge kidney
Species: Homo sapiens
Database: Enrichr library Rare Diseases AutoRIF Gene Lists
Set type: genes associated with a disease
Resource: https://amp.pharm.mssm.edu/geneshot/

Genes (37):
GDNF, LAT, PTS, RUNX2, AFP, UMOD, POLE, PKHD1, EGFR, CA2, KY, TSC2, CGN, PKD1, F13A1, C3, REN, MSC, SCAMP3, SPARC, HK2, PAM, ATP6V0A4, MAL, CTNS,
PTH, TJP1, RET, HLA-A, SRF, PKD2, CDKN1C, C2, IHH, BOLL, ATP6V1B1, CCT3
